Organism: Homo sapiens
Source: Harmonizome dataset TargetScan Predicted Nonconserved microRNA Targets
Set type: microRNA
Association: target gene-microRNA associations predicted using nonconserved miRNA seed sequences
Measurement: association by computational motif search

Genes (623):
NHEJ1, CSN2, CDH26, CCR8, ZNF585A, CD55, CD40LG, KCTD13, PRR13, FHIP1A, NXF1, UHRF1, CEP170, TMEM35B, MS4A2, ANKRD18A, TPST2, SPMIP4, KANSL3, LRRC70, FBP1, HYAL4, HORMAD2, PRH2, TOPORS,
WIPF1, LAMA5, CLUL1, CGA, SUPT7L, GJC3, OXSR1, RBIS, PYCR2, ELF5, CD93, IRS2, LRRC49, KNSTRN, ZNF845, AGPAT4, ZDHHC17, OFD1, RAB8A, NR2C1, USP38, CASP4, VAX1, CS, SLC4A1,
MAMSTR, ANTXR1, AURKA, ALPK1, TACR1, RGPD5, SLC45A2, SEPTIN8, ENOPH1, MSANTD1, PARP3, RAD1, MAP3K13, PABPC5, LIN28A, TRIM58, DCANP1, DBNDD2, KRT38, MESP2, APH1A, PLAC8L1, LYZL6, HPS1, PRTG,
SFXN2, FRYL, PLCD4, RGPD6, PTGER3, RGPD4, CHCHD2, CRIPTO, RGPD8, PPP6R2, ITGAM, IL18BP, DDX50, CLCN3, EP300, RNF24, HNRNPH1, KIF17, HOXD3, LGI2, PRPF39, ZPBP2, MEDAG, TRIM21, CBLN3,
ARID1A, KRT37, SIT1, ATP6V0E1, DEPTOR, MPO, ZNF384, OR7A5, ACRBP, CHI3L1, CHSY1, RNF125, POFUT3, ZNF337, KLF10, RXRA, TMEM184B, OSGIN2, PRDM1, NECTIN4, MRPS11, ZNF606, ESAM, DMKN, TMTC4,
MAL2, SLC25A10, ATP6AP1, VAV3, COL14A1, DMTF1, CLASP1, DLG5, LRRC15, MCOLN3, LYSMD1, ZNF284, EIF5A2, GRM2, SORCS1, RBM20, CPEB1, KANSL2, PLA2G4F, JCAD, TM6SF1, LRRC32, ACAD8, CA13, PRR15L,
STK24, TMC8, GAP43, SLC26A2, COL12A1, EOLA2, ZNF333, TLCD3A, CNOT7, AMIGO2, KAT2B, CHD4, LRSAM1, LSM6, TRMT13, FAM204A, SELENOP, FKTN, MSL1, FBXW7, RETREG3, NIBAN3, ATP1B2, LSS, SCLT1,
COL16A1, LCE2B, PAFAH1B2, PTPN7, SOX15, RSPO2, TIMM29, GOLGA2, DPYSL4, CACNA1E, LDLRAP1, ST8SIA1, LCE2C, SEMA3F, TFPI, APOBEC3H, FYB1, SYT15, IGFBP3, ARID4A, RTL6, C18orf63, HUS1B, EFCAB5, DNA2,
ZNF460, NRM, LHFPL2, ZNF626, LDLRAD1, GMCL1, CNRIP1, LRRC75A, TTC28, ZDHHC19, DCT, OTUD5, MELTF, RD3, PKD2, PDK3, ANKRD28, RBM44, NUP153, MRPS14, NIPAL1, KIF1B, CELF4, PTCH1, FANCB,
THAP2, SGMS2, GLIS3, SLCO4C1, ZNF483, TOB1, PSMF1, ATP6V1G2, FOXF1, PAX8, SNX5, FBXO22, KRTAP5-1, COL15A1, SMIM12, NPL, GRIPAP1, PHTF2, MARVELD1, DCTN5, HAL, COPA, RPP30, TTLL13, STARD13,
PAK3, ZNF318, ADAMTS3, CISD1, TRIAP1, MZT2B, EOLA1, BCAS3, ENPP6, TET3, ZNF365, BAIAP2, DEFB1, EEPD1, TMEM179B, NAA11, BTF3L4, CPED1, SEC11A, SOAT1, OCRL, ZNF746, CRYBG1, DCLRE1C, SNAP23,
EMD, BFSP2, OAS2, KIR2DL3, SLC22A13, PPP6C, PRDM11, CHCHD7, S100A13, TMPO, TEX35, ZNF71, ZIC3, NIPAL2, TMEM164, SFTPA2, QRICH1, HLA-DQA2, SFTPA1, BET1, VIPAS39, TMEM215, BCO1, CEMIP, NABP1,
MZT2A, RIGI, FNBP4, PRPF4, MACROH2A2, PCSK6, TMOD4, HOXC9, TAF1, SNRPD1, ARB2A, IHO1, LINC02694, BZW2, CCDC34, PCGF2, REG3G, NTRK3, VCAN, TPH1, REEP3, KCNA6, ANXA2R, CDCA4, BAK1,
CXCL16, DCAF5, CPLANE1, MYOG, TMEM9, TRMT10A, ERLEC1, RPRD1B, ATP11B, TM2D1, SP1, GLUL, PAPOLB, MSN, MRPL52, SMARCAD1, NTN4, SMAD6, NF1, DNAJC30, CD209, EDDM3A, HAPLN4, SVEP1, C7,
NDUFS5, SDCBP, TOMM70, COP1, LINC02909, LINC01565, SLC35A1, PYGB, LARP4, LIMD1, ZNF622, FEN1, PBX1, CASP8AP2, EIF3J, CORO2B, KCNK17, C12orf43, PATL1, ITGAV, MRRF, TMEM167B, RUSC1, PIP4K2A, PRPF6,
RAB40B, GLRA3, KIR2DS5, MAN1A1, VAPA, ESYT2, SLCO1C1, SMO, MAP7D3, PTP4A2, FOXA1, LRP6, DPH6, MXRA5, SLC4A2, SLIT1, PFKFB3, LCMT2, ZNF664, MAGOHB, MAX, AUTS2, TSLIG3A, MAG, IFT54,
UGT2B15, UGT2B17, SCD, MYO6, CDH13, SLITRK2, PXT1, RTF1, NPNT, PEX11B, ZNF12, BTN3A2, EXTL2, RNF215, RIC8A, CAMKMT, AAK1, SLC9A5, SHROOM2, MARCHF1, CCT4, VAMP1, CEP97, PLA2G2F, CHML,
HTRA2, HTRA1, ZMYM1, RAPGEF2, HIPK1, GNAO1, HOXA2, PPP1R8, C6orf141, TOP2A, GIMAP7, ANKRD10, CFLAR, NDUFAF5, CCNY, ADAMTSL5, RPS6KA3, LEP, RPGRIP1L, CEP250, MYD88, GPX6, MPL, ASPH, CACFD1,
QRSL1, ATOH7, CEND1, WDR48, TIAL1, IL17C, SNX15, MAP6D1, GLCE, CCDC50, PDZD9, CYGB, STK32B, SLFN5, TEX261, RALGPS1, SIRPB1, KLHL20, PSMB2, ARHGEF4, SYPL2, WDR17, NQO1, POMT1, SET,
HIVEP1, CD200R1L, PARD3B, MYLK3, NEK7, YIPF3, ZSCAN2, MTMR4, COL6A6, PAK1, NAAA, SYNPO2, SRP72, ABHD14B, CLVS1, ZNF559-ZNF177, MAPKAPK3, PGPEP1, SULT1E1, RNF122, NRIP3, SPOUT1, ZC3H6, TRIM55, ZNF687,
CALHM3, FKBP8, KCNA1, MUCL3, HELLS, PRY, RCOR3, ARHGEF25, RBP2, CORT, SYNPO2L, CENPS-CORT, FOXO1, XPNPEP2, NUMA1, PPIL1, PTGDR, SLC24A3, CD274, SIRPB2, SLC7A5, UGT3A2, ZNF177, PRY2, ALOX15,
ZEB2, PSME3IP1, CENPN, CDC25A, CBY1, TRAP1, PDE4DIP, SLC39A2, ZNF668, E2F2, DLX2, C11orf58, RHBDD3, NAA50, CIRBP, BCORL1, ADIPOQ, SYT13, PPP1R18, TAP1, F7, TTC24, MGA, RETREG2, ASGR2,
N4BP2L2, PRR14L, LYVE1, LRCH1, SLC66A3, GPR37L1, PLP2, VSIG1, GPRASP3, IQCE, UPK1B, AGMAT, CHN2, JMJD4, TADA1, PYCR1, TMEM64, MPZL2, LSM14A, UBIAD1, C11orf68, SOX7, MRAS, UGT3A1, TMEM101,
SEC14L1, JUP, NEUROG1, CLEC11A, GBGT1, PLXNA2, SLPI, LOC253044, STKLD1, ZIC5, RPUSD2, REXO4, FBXL3, ZBTB7B, SLC39A14, TMEM140, JRK, GLYATL3, TMEM108, TTYH2, SERPINB8, F11R, TRIM33, CLSTN3, AGTR2,
IQGAP1, OLFM1, PURA, SLC6A6, C1orf50, CRACD, MAOB, ADCK1, NRBP1, C9orf57, COG2, ACTMAP, PTPN3, SEC22A, PDE7B, CCNI2, ATP5IF1, ARMC8, MUL1, BLMH, RBM34, CDON, HSBP1

Gene list: hsa-miR-3173-3p
Link: http://www.targetscan.org/cgi-bin/targetscan/vert_70/targetscan.cgi?mirg=hsa-miR-3173-3p
